Vascular endothelial growth factor A (VEGFA)
Therapeutic Target Database, successful target

Gene: VEGFA
Synonyms: Vascular permeability factor; VPF; VEGF-A; VEGF
Class: Growth factor
Function: Induces endothelial cell proliferation, promotes cell migration, inhibits apoptosis and induces permeabilization of blood vessels. Binds to the FLT1/VEGFR1 and KDR/VEGFR2 receptors, heparan sulfate and heparin. NRP1/Neuropilin-1 binds isoforms VEGF-165 and VEGF-145. Isoform VEGF165B binds to KDR but does not activate downstream signaling pathways, does not activate angiogenesis and inhibits tumor growth. Binding to NRP1 receptor initiates a signaling pathway needed for motor neuron axon guidance and cell body migration, including for the caudal migration of facial motor neurons from rhombomere 4 to rhombomere 6 during embryonic development. Growth factor active in angiogenesis, vasculogenesis and endothelial cell growth.

Drugs by highest clinical status
Approved: Ranibizumab; Bevacizumab (inhibitor); Brolucizumab; Faricimab; Aflibercept (modulator)
Phase 3: Bevacizumab + Rituximab (inhibitor); Bevacizumab + Erlotinib (inhibitor); Bevacizumab + Trastuzumab (inhibitor); Avastin+/-Tarceva (inhibitor)
Phase 2: Abicipar pegol (inhibitor); PTC299 (modulator); RG7221 (modulator); RO5520985 (modulator)
Phase 1/2: SNN-0029 (modulator); MP0250 (inhibitor)
Phase 1: AT001/r84; MP-0112 (inhibitor); Navicixizumab; SFLT-01 (modulator); ABI-011 (inhibitor)
Patented: Carbamide derivative 17 (inhibitor); Carbamide derivative 16 (inhibitor); Indoline derivative 18 (inhibitor); Antibodie derivative 11; Pyridine derivative 2 (inhibitor); Indoline derivative 16 (inhibitor); Carbamide derivative 22 (inhibitor); Oxetane 3,3-dicarboxamide compound 1 (inhibitor); Conjugated 3-(indolyl)-and 3-(azaindolyl)-4-arylmaleimide compound 1 (inhibitor); 1,6-naphyridine-4-ketone fused heterocyclic derivative 1 (inhibitor); Pyrimidine derivative 5 (inhibitor); PMID28621580-Compound-WO2013112959C68 (inhibitor); Carbamide derivative 23 (inhibitor); Quinoline and quinazoline derivative 7 (inhibitor); PMID28621580-Compound-WO2015089220C70 (inhibitor); Pyrimidine derivative 9 (inhibitor); Quinoline and quinazoline derivative 4 (inhibitor); Pyridine derivative 5 (inhibitor); Carbamide derivative 15 (inhibitor); Antibodie derivative 3; Pyrimidine derivative 7 (inhibitor); Carbamide derivative 18 (inhibitor); Indoline derivative 21 (inhibitor); Pyrimidine derivative 10 (inhibitor); Pyridine derivative 7 (inhibitor); Quinoline and quinazoline derivative 6 (inhibitor); Antibodie derivative 7 (binder); Antibodie derivative 2 (binder); Pyridine derivative 3 (inhibitor); Pyridine derivative 8 (inhibitor); Carbamide derivative 19 (inhibitor); Indoline derivative 13 (inhibitor); Pyrimidine derivative 11 (inhibitor); Pyrimidine derivative 8 (inhibitor); Quinoline and quinazoline derivative 10 (inhibitor); Quinoline and quinazoline derivative 8 (inhibitor); Pyridine derivative 10 (inhibitor); Indoline derivative 14 (inhibitor); PMID28621580-Compound-WO2014079545C69 (inhibitor); Carbamide derivative 14 (inhibitor); Pyridine derivative 11 (inhibitor); Pyridine derivative 9 (inhibitor); Quinoline and quinazoline derivative 5 (inhibitor); Pyridine derivative 4 (inhibitor); Quinoline and quinazoline derivative 3 (inhibitor); Quinoline and quinazoline derivative 2 (inhibitor); Indoline derivative 17 (inhibitor); Indoline derivative 19 (inhibitor); Pyridine derivative 6 (inhibitor); Quinoline and quinazoline derivative 9 (inhibitor); 3-phenyl-5-ureidoisothiazole-4-carboximide and 3-amino-5-phenylisothiazole derivative 1 (inhibitor); PMID28621580-Compound-WO2013036866C66 (inhibitor); Antibodie derivative 8 (disrupter); Pyrimidine derivative 6 (inhibitor); Carbamide derivative 20 (inhibitor); Indoline derivative 15 (inhibitor); Antibodie derivative 9 (stablizer); Antibodie derivative 1 (blocker); Indoline derivative 20 (inhibitor); Carbamide derivative 21 (inhibitor)
Patented: Antibodie derivative 4 (inhibitor); Indoline derivative 12 (inhibitor); Oxetane 3,3-dicarboxamide compound 2 (inhibitor)
Discontinued in Phase 3: Bevasiranib (modulator)
